# Leukoencephalopathy with Brainstem and Spinal Cord Involvement and Lactate Elevation

Organism: Rattus norvegicus
Source: Rat Genome Database disease ontology annotations
Evidence codes: ISO sequence orthology

Genes annotated directly (1):
- Dars2 (aspartyl-tRNA synthetase 2 (mitochondrial)): ISO from CTD; ISO from OMIM; ISO from ClinVar PMID:16199547

Identifier: DOID:9007747
Synonyms: DARS2-RELATED CONDITION; LBSL; LEUKOENCEPHALOPATHY WITH BRAIN STEM AND SPINAL CORD INVOLVEMENT AND LACTATE ELEVATION; LEUKOENCEPHALOPATHY WITH BRAIN STEM AND SPINAL CORD INVOLVEMENT-HIGH LACTATE SYNDROME; Mitochondrial Aspartyl-tRNA Synthetase Deficiency
Parent terms: is a mitochondrial metabolism disease; is a Leukoencephalopathies
